CEP97 (Homo sapiens): relations recorded in curated interaction databases

CEP97 interacts with ABTB2 (BioGRID) [PMID 30404837, 33961781]; ABTB3 (BioGRID) [PMID 30404837]; ACTBL2 (IntAct/BioGRID) [PMID 27173435]; ACTR3 (BioGRID) [PMID 22261722]; AGPS (BioGRID) [PMID 34079125]; ALMS1 (IntAct/BioGRID) [PMID 26638075]; AMOT (BioGRID) [PMID 34079125]; AMZ1 (BioGRID) [PMID 33961781]; ANAPC2 (BioGRID) [PMID 34079125]; AP2B1 (BioGRID) [PMID 34079125]; ARPC2 (BioGRID) [PMID 22261722]; ATG16L1 (BioGRID) [PMID 37689310]; ATG7 (BioGRID) [PMID 33961781]; AURKA (BioGRID) [PMID 32989298]; B4GALT2 (BioGRID) [PMID 33961781]; BTBD2 (BioGRID) [PMID 30404837]; BTBD6 (BioGRID) [PMID 30404837]; BTRC (BioGRID) [PMID 36199071]; CADPS (BioGRID) [PMID 33961781]; CALM1 (BioGRID) [PMID 26638075, 27173435, 35271311]; CALM2 (IntAct/BioGRID) [PMID 17719545, 18694559, 26638075, 27173435, 35271311]; CALM3 (BioGRID) [PMID 26638075, 27173435, 35271311]; CAND1 (BioGRID) [PMID 22261722]; CCNF (BioGRID) [PMID 36114006]; CCP110 (IntAct/BioGRID) [PMID 17719545, 18694559, 21620453, 22261722, 22441691, 23486064 and 5 more].
CEP97 interacts with CCT8L2 (BioGRID) [PMID 33961781]; CDC16 (IntAct/BioGRID) [PMID 28514442, 33961781]; CENPJ (IntAct/BioGRID) [PMID 24613305, 26638075]; CEP104 (IntAct/BioGRID) [PMID 26638075]; CEP120 (IntAct/BioGRID) [PMID 26638075]; CEP128 (IntAct/BioGRID) [PMID 26638075]; CEP135 (IntAct/BioGRID) [PMID 26638075, 34079125]; CEP162 (IntAct/BioGRID) [PMID 26638075]; CEP290 (IntAct/BioGRID) [PMID 21620453, 22441691, 24421332, 26638075]; CEP44 (BioGRID) [PMID 32060285]; CEP76 (IntAct/BioGRID) [PMID 21620453, 22441691, 23443559, 24421332]; CFAP91 (IntAct/BioGRID) [PMID 27173435]; CFTR (IntAct) [PMID 36012204]; CLTC (IntAct/BioGRID) [PMID 26638075]; CNOT9 (BioGRID) [PMID 29395067]; D2HGDH (BioGRID) [PMID 33961781]; EGLN3 (IntAct/BioGRID) [PMID 26972000]; EP300 (BioGRID) [PMID 30110629]; FAM83A (BioGRID) [PMID 33961781]; FTL (BioGRID) [PMID 33961781]; GALNT9 (BioGRID) [PMID 33961781]; GARRE1 (BioGRID) [PMID 29395067]; GAS2L2 (BioGRID) [PMID 33961781]; GNB4 (BioGRID) [PMID 22261722]; GOLGA1 (BioGRID) [PMID 34079125].
CEP97 interacts with GSK3A (BioGRID) [PMID 36779422]; GSK3B (BioGRID) [PMID 36779422]; HAUS8 (IntAct/BioGRID) [PMID 26638075]; HOOK2 (IntAct) [PMID 34882091]; HOOK3 (BioGRID) [PMID 28718761]; HSP90AA1 (IntAct/BioGRID) [PMID 19875381]; INF2 (BioGRID) [PMID 33961781]; IQCB1 (IntAct/BioGRID) [PMID 27173435]; ITFG1 (BioGRID) [PMID 25437307]; KATNAL2 (IntAct) [PMID 26929214]; KCNK3 (IntAct) [PMID 36012204]; KCTD1 (BioGRID) [PMID 30404837]; KCTD10 (BioGRID) [PMID 30404837]; KCTD11 (BioGRID) [PMID 30404837]; KCTD12 (BioGRID) [PMID 30404837]; KCTD13 (BioGRID) [PMID 30404837]; KCTD15 (BioGRID) [PMID 30404837]; KCTD18 (BioGRID) [PMID 30404837]; KCTD21 (BioGRID) [PMID 30404837]; KCTD3 (BioGRID) [PMID 30404837]; KCTD4 (BioGRID) [PMID 30404837]; KCTD7 (BioGRID) [PMID 30404837]; KIAA0586 (IntAct) [PMID 24421332]; KIF24 (IntAct/BioGRID) [PMID 21620453, 24421332, 26496610, 33961781]; KLHL18 (BioGRID) [PMID 30404837].
CEP97 interacts with KLHL20 (BioGRID) [PMID 30404837]; KLHL21 (BioGRID) [PMID 30404837]; KLHL29 (BioGRID) [PMID 30404837]; KLHL30 (BioGRID) [PMID 30404837]; KLHL34 (BioGRID) [PMID 33961781]; KLHL40 (BioGRID) [PMID 30404837]; KRT18 (BioGRID) [PMID 34079125]; KRT2 (BioGRID) [PMID 33961781]; KRT38 (BioGRID) [PMID 33961781]; KRT8 (BioGRID) [PMID 34079125]; LHX4 (BioGRID) [PMID 26186194]; LMBR1L (BioGRID) [PMID 31073040]; LTN1 (IntAct/BioGRID) [PMID 26496610]; LYN (BioGRID) [PMID 22261722]; MAPRE1 (BioGRID) [PMID 35271311]; MPHOSPH9 (IntAct/BioGRID) [PMID 26638075]; MRFAP1 (BioGRID) [PMID 33961781]; MRFAP1L1 (BioGRID) [PMID 33961781]; MYCBPAP (BioGRID) [PMID 33961781]; NAA15 (IntAct/BioGRID) [PMID 26638075]; NDC80 (BioGRID) [PMID 34079125]; NEDD1 (IntAct/BioGRID) [PMID 26496610, 26638075, 33961781]; NEDD9 (IntAct) [PMID 20360068]; NEURL4 (IntAct/BioGRID) [PMID 22261722, 22441691, 23486064, 29426014]; NIN (BioGRID) [PMID 28718761].
CEP97 interacts with NINL (IntAct/BioGRID) [PMID 26638075, 28718761]; NLK (IntAct/BioGRID) [PMID 23602568]; NTRK1 (BioGRID) [PMID 25921289]; ODF2 (IntAct/BioGRID) [PMID 26638075]; PCM1 (IntAct/BioGRID) [PMID 24421332, 26638075, 34079125]; PFN1 (BioGRID) [PMID 34079125]; PIPSL (BioGRID) [PMID 33961781]; PLEKHA4 (BioGRID) [PMID 31091453]; PLK1 (IntAct/BioGRID) [PMID 19596235, 25659891, 32707033]; PML (BioGRID) [PMID 34795231]; POC1B (BioGRID) [PMID 32060285]; POLR2C (BioGRID) [PMID 34079125]; PPP1R13L (HPRD) [PMID 17719545]; PRKN (BioGRID) [PMID 35256949]; PTEN (BioGRID) [PMID 31685992]; PXN (BioGRID) [PMID 34079125]; RAB2A (IntAct/BioGRID) [PMID 26638075]; RAB35 (IntAct/BioGRID) [PMID 26638075]; RAB5B (IntAct/BioGRID) [PMID 26638075]; RAB8A (IntAct/BioGRID) [PMID 26638075]; RANBP9 (BioGRID) [PMID 34383978, 35833506]; RASSF7 (IntAct/BioGRID) [PMID 26186194, 28514442]; RET (BioGRID) [PMID 26638075, 34079125]; RFXANK (BioGRID) [PMID 33961781]; RHOBTB3 (BioGRID) [PMID 30404837].
CEP97 interacts with RHOG (IntAct) [PMID 33513601]; RHOV (BioGRID) [PMID 31871319]; RNF214 (BioGRID) [PMID 29395067]; RNF41 (BioGRID) [PMID 29560723]; RPGRIP1L (IntAct/BioGRID) [PMID 26638075]; RYBP (IntAct/BioGRID) [PMID 34316702]; SASS6 (IntAct/BioGRID) [PMID 26638075, 34079125]; SF3B3 (BioGRID) [PMID 33961781]; SHKBP1 (BioGRID) [PMID 30404837]; SMG7 (IntAct/BioGRID) [PMID 26638075]; SNAP23 (BioGRID) [PMID 22261722]; SOHLH1 (BioGRID) [PMID 33961781]; SORL1 (IntAct/BioGRID) [PMID 27173435]; STIL (BioGRID) [PMID 34079125]; STK38L (IntAct) [PMID 30108113]; SUGT1 (IntAct/BioGRID) [PMID 22261722, 25036637, 26638075, 33961781]; SUPT16H (IntAct/BioGRID) [PMID 26638075]; SUZ12 (BioGRID) [PMID 27634302]; SWSAP1 (IntAct) [PMID 31665741]; SYNE3 (BioGRID) [PMID 34079125]; TIPARP (BioGRID) [PMID 35439318]; TNIP1 (IntAct/BioGRID) [PMID 26638075]; TNRC6B (IntAct/BioGRID) [PMID 26638075]; TP53BP2 (IntAct/BioGRID) [PMID 26638075]; TRIM14 (BioGRID) [PMID 29053956].
CEP97 interacts with TRIM52 (BioGRID) [PMID 33961781]; TRIM67 (BioGRID) [PMID 36215168]; TRMU (BioGRID) [PMID 33961781]; TUBA1A (IntAct) [PMID 27291054]; TUBA1B (BioGRID) [PMID 35271311]; TUBA4A (BioGRID) [PMID 33961781]; TUBB3 (IntAct) [PMID 27291054]; TUBB4B (BioGRID) [PMID 35271311]; TUBG1 (BioGRID) [PMID 32060285]; UBXN6 (BioGRID) [PMID 33961781]; UNC119 (IntAct/BioGRID) [PMID 27173435]; VASP (BioGRID) [PMID 34079125]; VCL (BioGRID) [PMID 34079125]; VIRMA (BioGRID) [PMID 29395067, 29507755]; VPS33A (BioGRID) [PMID 29778605]; VPS35 (BioGRID) [PMID 35271311]; WDR83 (IntAct/BioGRID) [PMID 26638075]; XPO1 (BioGRID) [PMID 26673895]; XRN1 (IntAct/BioGRID) [PMID 26638075]; YTHDF1 (IntAct/BioGRID) [PMID 26638075]; YWHAG (BioGRID) [PMID 35271311]; ZBTB32 (BioGRID) [PMID 30404837]; ZYX (BioGRID) [PMID 34079125].